Organism: Mus musculus
Source: Enrichr library CellMarker 2024
Set type: marker genes of a cell type
Resource: http://bio-bigdata.hrbmu.edu.cn/CellMarker/

Genes (9):
Cryl1, Sord, Sod3, Pdzk1, Gsta2, Hnf4a, Cyp2e1, Glyat, Upb1

Gene list: General Proximal Cell Kidney Mouse
